Organism: Homo sapiens
Source: Enrichr library Rare Diseases AutoRIF Gene Lists
Set type: genes associated with a disease
Resource: https://amp.pharm.mssm.edu/geneshot/

Genes (134):
ABCD1, ACE, AFG3L2, AIFM1, AMN, AMT, ANGPTL6, AP4B1, AP4M1, ARX, ASPA, ATG9A, ATL1, ATP13A2, ATR, BLM, C12orf57, C19orf12, C2, C5, C6, CASK, CD63, CD68, CIC,
CLC, CLCN4, CLN3, CLN5, CLN6, CLN8, CLPB, COASY, CTNNB1, CTSD, CTSF, CYP2U1, DDHD2, DDX3X, DNAJC5, DYNC1LI2, EIF3H, EPM2A, ERCC2, ERCC6, ERCC8, ERG, ETHE1, FA2H, GABRA6,
GAN, GCSH, GJC2, GLDC, GM2A, GRN, HCFC1, HGSNAT, HLA-A, HLA-B, HLA-DRB1, HP, HPRT1, HSPA5, HTT, HYCC1, IRAK1, KCTD7, KIF13B, KIF1A, KMT2B, KY, L1CAM, LONP1, LRRC32,
MAK, MANBA, MARCO, MBP, MCPH1, MECP2, MFSD2A, MFSD8, MGA, MOCS1, MOCS2, MOCS3, MRPL43, MTHFR, MTPAP, NAGLU, NKX6-2, NT5C2, NUCLEOLIN, OPA1, PANK2, PCCA, PLA2G6, POLE, POLG,
POLR3A, PPT1, PRKN, RAB18, RAB3GAP1, RAB3GAP2, RAD21, RARB, RPS6KA3, SACS, SEPSECS, SERAC1, SGSH, SHOX, SIL1, SLC16A2, SLC17A5, SLC1A4, SNCA, SPART, SPG11, SPG7, STH, SUOX, SYNE1,
TAF2, TBC1D20, TPP1, TRIO, TWNK, VPS4A, VPS53, WDR45, WWOX

Gene set: Mental retardation progressive spasticity
